oxidoreductase activity, acting on NAD(P)H
Candida dubliniensis CD36, Gene Ontology annotations

Catalysis of an oxidation-reduction (redox) reaction in which NADH or NADPH acts as a hydrogen or electron donor and reduces a hydrogen or electron acceptor.

Identifier: GO:0016651
Parent terms: is a oxidoreductase activity
Child terms with annotated genes: NADH dehydrogenase activity (5); NADPH dehydrogenase activity (2); oxidoreductase activity, acting on NAD(P)H as acceptor (1); oxidoreductase activity, acting on NAD(P)H, quinone or similar compound as acceptor (7)
Aspect: molecular function
Evidence codes: IEA electronic annotation

Genes annotated directly: enables, IEA (11):
ALI1, IFR2, NUC2, IFR1, COX15, CD36_85050, CD36_65100, CD36_35150, CD36_45800, CD36_08510, CD36_28440

Further genes annotated to more specific terms (9):
CD36_10590, CPR-C2, FESUR1, NDH51, OYE32, PST1, PST2, YCP4, YMX6
